microRNA set: negative regulation of type II interferon-mediated signaling pathway (GO:0060336)
Species: Mus musculus
Database: miEAA, GO Annotations indirect mature

microRNAs (27):
mmu-miR-10a-5p mmu-miR-10b-5p mmu-miR-1195 mmu-miR-146a-5p mmu-miR-1906 mmu-miR-210-3p mmu-miR-214-3p mmu-miR-26a-5p mmu-miR-27a-3p mmu-miR-27b-3p mmu-miR-290a-5p mmu-miR-292a-5p mmu-miR-29b-1-5p mmu-miR-3082-5p mmu-miR-3089-5p mmu-miR-33-3p mmu-miR-339-5p mmu-miR-3473c mmu-miR-382-3p mmu-miR-467f mmu-miR-665-3p mmu-miR-669b-5p mmu-miR-669m-3p mmu-miR-676-3p mmu-miR-706
mmu-miR-761 mmu-miR-804
